microRNA set: Adm
Species: Mus musculus
Database: miEAA, NPInter mature

microRNAs (24):
mmu-miR-21a-3p, mmu-miR-200b-3p, mmu-miR-485-3p, mmu-miR-1953, mmu-miR-25-3p, mmu-miR-542-3p, mmu-miR-32-5p, mmu-miR-1192, mmu-miR-200c-3p, mmu-miR-466l-3p, mmu-miR-703, mmu-miR-92a-3p, mmu-miR-363-3p, mmu-miR-495-3p, mmu-miR-92b-3p, mmu-miR-7a-1-3p, mmu-miR-367-3p, mmu-miR-429-3p, mmu-miR-409-3p, mmu-miR-1958, mmu-miR-1962, mmu-miR-879-3p, mmu-miR-26a-5p, mmu-miR-26b-3p
